Relations of Homo sapiens NSF in MSigDB transcription factor motif sets, through Pathway Commons

NSF has its expression controlled by FOXN1; FOXO4; MAX; MYC; PITX2; POU2F1; POU3F2; SREBF1; SRY; YY1; ZBTB14.